Compound: telmisartan
Species: Homo sapiens
Database: DrugCentral

Targets (6):
- AGTR1 (angiotensin II receptor type 1): antagonist; mechanism of action; pIC50 9.31; gpcr
- GLRA1 (glycine receptor alpha 1): pEC50 5.49; ion channel
- ACE (angiotensin I converting enzyme): pKi 5.22; enzyme
- AGTR2 (angiotensin II receptor type 2): pIC50 9.48; gpcr
- PPARG (peroxisome proliferator activated receptor gamma): pEC50 5.82; nuclear hormone receptor
- SLC47A1 (solute carrier family 47 member 1): pIC50 4.75; transporter
